# chemical compound accumulation: increased (rhodamine 6G)

Organism: Nakaseomyces glabratus CBS 138
Source: Candida Genome Database phenotype annotations

Genes whose perturbation gives this phenotype (3):
- CDR1 (pleiotropic drug resistance family ABC transporter): null, haploid, classical genetics PMID:10543759
- PDR16 (phosphatidylinositol transporter): null, haploid, classical genetics PMID:23939632
- SNQ2 (pleiotropic drug resistance family ABC transporter): null, haploid, classical genetics PMID:18312269

Parent terms: is a chemical compound accumulation: increased
